Organism: Homo sapiens
Source: ChEA3 tissue library, ovary
Content: genes co-expressed with the factor in samples of this tissue

Co-expressed genes (300):
POLR2J2 KCNJ6 RP11-497J7.4 MISFA PARP15 RP11-346I3.2 RP11-15G8.1 NUDT6 RPA4 ZNF766 HTN1 RELCH CCDC169 AC073065.3 ASB4 NF1P12 SHISA9 ADCY2 RP11-123C21.2 PABIR3 AC005307.3 DROSHA SPP2 ZNF396 ZNF667
TAS2R13 RP11-484L7.2 ZNF850 AC005040.3 RP11-187E13.3 NIPSNAP3B FAAP24 RCBTB2P1 DCAF13P3 RP4-701O16.5 RP11-632K21.7 RP11-465I4.3 MAGEB10 BAZ2B IGHV1OR16-2 ZNF789 RP11-1003J3.1 CNPY1 HTR5BP UGT1A11P OR7E35P ACTG1P4 CCKAR OR4A7P CTD-2593A12.3
RP11-504E21.1 RP11-65N13.6 OR56A7P ADAM32 RP11-629F19.1 THAP12P4 ASS1P7 ADAM20P3 EI24P3 SIGLEC9 RP11-485B17.10 RP6-127F18.2 SSR1P2 CTD-2299E8.1 RP11-25J3.2 RP11-758H6.1 IGHV3-75 ZNF44 HMGB1P17 RP11-391J13.1 MLECP1 OR4A43P NECAP1P2 RPSAP68 SRRM4
ZNF765 GALP RP11-420O16.2 H3P38 BRCC3P1 RP11-212D19.5 ACTG1P23 RP11-560B16.5 RP11-487I5.4 RP11-210K20.6 RP11-323K10.1 RP11-400G3.3 CSNK1A1L RP11-1167A19.6 MIPEPP1 BRD9P1 OR7E26P MAPRE1P1 DHRS7C CTC-490E21.13 RP11-777B9.1 MTATP6P4 SAP18P3 AGGF1P5 HNRNPKP1
API5P1 AC241377.1 MBL3P AL590763.5 HMGB3P11 OR4D5 AP001425.14 TCEAL5 DDX11L8 ASS1P5 CTD-2315A10.2 RP11-430G17.1 NANOG SIGLECL1 MTHFD2P7 RP11-122L4.2 RP11-216N21.1 OR3A3 MAGEE2 CFAP65 RP11-345E19.2 RP11-440D17.2 TCERG1L RP11-608O8.2 CHRM5
RP11-383G6.4 TPRX1 OPRPN RGSL1 RPL36AP48 INCA1 SPACA5 RP11-737O24.3 ASB18 RP11-318K12.1 AC074141.3 RP11-314N2.2 ZNF578 HNRNPLP1 RP11-2I17.1 PEBP4 RP11-46P12.1 IGKV1D-42 RP11-1109M24.14 HNRNPA1P28 SLC38A6 RP11-382H24.2 RP11-794C22.2 HCRTR2 CCDC30
HNRNPA1P40 RP11-546B8.3 KRT16P1 PSG2 GOLGA6L22 SAPCD2P2 ARHGAP23P1 TBR1 CHRM1 SLC44A3 AC097533.1 AC097463.1 OR8B8 RP11-428F18.2 SMIM2 OR1D3P OR7E59P IQUB OR7A3P RP11-195C7.2 RPS20P5 GPM6A CTSLP2 TRIM22 HLA-DPA3
HNRNPA1P59 OR4D9 HMGB3P22 AC007237.2 GRM6 NOX5 OR11H3P BCORP1 ARHGAP15 YWHAZP2 FABP7 NBPF22P XCR1 FOXN1 SLC16A10 CFAP54 RP3-486D24.1 XRCC6P2 SEPTIN12 RP11-350G24.2 PRDM14 RP11-381O7.3 MDGA2 ZNF14 PRAMEF18
TTLL2 WDR93 ZNF285 ROPN1B SCRG1 NME7 VN1R21P LRRC36 GNG7 CDH9 SUCLA2P2 UPF2 AC091493.1 PGBD4P2 RP11-624D20.1 RP1-13D10.2 PROX1 NHLH1 TRAV10 ZFP30 PKD1L3 CLEC1B LY9 FBXO43 CEP43
IQCF3 AC000367.1 POC1B-GALNT4 PRAMEF1 LRCH3 RMDN2 MAP3K12 KCNS2 TTLL5 DBIL5P2 MUC22 CNOT2 RPS4XP14 OTX1 KRT18P55 LRRC69 SLC16A6P1 RP3-391O22.3 TM2D3 CCDC13 LSMEM1 LZTFL1 CRB1 FAM149B1P1 RP11-775J23.2
FNBP1P1 TEX26 BTBD7P1 RP11-24B13.2 MORC4 CTC-421K24.1 CEP57L1 TBC1D3I MTCO3P16 N4BP2 RP11-277J24.1 NEDD4 KIF5B GPR42 TEKT4 SLC10A2 TBC1D8B ZNF670-ZNF695 RNF144A ZNF550 GAPDHP24 ZNF445 MARCKSL1P2 RP11-74M13.4 GEMIN6
KLRK1 ZC3H13 CTD-2349B8.1 PHETA2 RP11-65B23.3 TRAPPC3L MAGI2 RP11-452D2.2 RPL3L ERMN RP11-47I22.4 AL023806.1 UPP2 SUMO2P1 ANKRD62 IMMP1LP1 UGT3A1 ASNSP6 ENDOU GRAMD4P3 UBTFL8 YAF2 MTRFR ZNF66 CA5A

Transcription factor: ZNF470 (zinc finger protein 470)
